hepatocyte growth factor receptor signaling pathway
Homo sapiens, Harmonizome dataset GO Biological Process Annotations 2023

The series of molecular signals generated as a consequence of the hepatocyte growth factor receptor binding to one of its physiological ligands. (Gene Ontology, GO_0048012)

Link: http://amigo.geneontology.org/amigo/term/GO_0048012
Set type: biological process
Association: gene-biological process associations from curated gene annotations
Measurement: association by literature curation

Genes (7):
BCAR1, HGF, MUC20, NELL1, PAK1, RAC1, STMN1
